MP_DECREASED_CIRCULATING_FERRITIN_LEVEL
Mus musculus, MSigDB 2026.2.Mm, Mammalian Phenotype Ontology

reduced concentration in the blood of ferritin, a ubiquitous intracellular protein that stores iron and releases it in a controlled fashion; some ferritin is also found in the blood and is measured in tests for overall iron levels, anemia and chronic diseases

Exact source: MP:0011891

Members (7):
Umod, Cckbr, Pcmt1, Atp4a, Ccdc198, Kcne2, Dgkz
